GO term: negative regulation of epithelial cell migration
Species: Rattus norvegicus
Database: Gene Ontology annotations
Description: Any process that stops, prevents, or reduces the frequency, rate or extent of epithelial cell migration.
Identifier: GO:0010633
Parent terms: is a regulation of epithelial cell migration; is a negative regulation of cell migration; is a negative regulation of multicellular organismal process
Regulates: negatively regulates epithelial cell migration
Child terms with annotated genes: negative regulation of keratinocyte migration (2)
Aspect: biological process
Evidence codes: IEA electronic annotation; IMP mutant phenotype; ISO sequence orthology; ISS sequence or structural similarity

Genes annotated directly (8):
- Marveld3 (MARVEL domain containing 3): acts upstream of or within, ISO
- Dab2ip (DAB2 interacting protein): involved in, ISS; ISO
- Tgfbr3 (transforming growth factor beta receptor 3): acts upstream of or within, ISO
- Mir222 (microRNA 222): involved in, IMP PMID:33792838
- Cd63 (Cd63 molecule): involved in, IMP PMID:15504731
- Sema3a (semaphorin 3A): acts upstream of or within, ISO
- Mir130a (microRNA 130a): acts upstream of, ISO
- Tacstd2 (tumor-associated calcium signal transducer 2): involved in, ISS; ISO

Genes annotated directly: involved in, IEA; ISO (5):
- Coro1c (coronin 1C)
- Pfn2 (profilin 2)
- Adipor1 (adiponectin receptor 1)
- Ptprg (protein tyrosine phosphatase, receptor type, G)
- Dusp10 (dual specificity phosphatase 10)

Genes annotated directly: involved in, ISO (5):
Ptpn23, Il4, Evl, Ptprr, Mcc

Further genes annotated to more specific terms (2):
Pten, Eppk1
